# protein targeting

Organism: Danio rerio
Source: Gene Ontology annotations
Aspect: biological process
Evidence codes: IBA biological aspect of ancestor; IEA electronic annotation; IMP mutant phenotype

The process of targeting specific proteins to particular regions of the cell, typically membrane-bounded subcellular organelles. Usually requires an organelle specific protein sequence motif.

Genes annotated directly (4):
- trak1a (trafficking protein, kinesin binding 1a): involved in, IBA
- tomm20b (translocase of outer mitochondrial membrane 20b): involved in, IEA
- sec23a (Sec23 homolog A, coat complex II component): acts upstream of or within, IMP PMID:29161034
- sec61g (SEC61 translocon subunit gamma): involved in, IEA

Further genes annotated to more specific terms (41):
zdhhc12b, vps37d, zdhhc20a, zdhhc21, lonp2, hspa8, zdhhc6, vps37ba, zdhhc23b, nacad, sec61a1b, tram1, zdhhc11, srp72, zdhhc18a, zdhhc12a, spcs2, zdhhc3a, zdhhc1, vps41, sorl1, gnptab, zdhhc18b, mon1a, srpra,
ankrd13c, ubl4a, zdhhc2, zdhhc24, exoc4, get3, sgtb, zdhhc9, naca, vps8, srp54, golga7bb, zdhhc7, mon1bb, scarb2b, mon1ba

Identifier: GO:0006605
Parent terms: is a establishment of protein localization
Child terms with annotated genes: protein targeting to membrane (31); protein targeting to vacuole (11); protein targeting to peroxisome (1); protein targeting to ER (10)
